Organism: Homo sapiens
Source: miEAA, NPInter precursor

microRNAs (1):
hsa-mir-98

microRNA set: NONHSAG034166
